Organism: Danio rerio
Source: Alliance of Genome Resources curated wild-type expression
Aspect: zebrafish anatomy

Genes expressed here (14):
- adm2a (adrenomedullin 2a): (Larval:Protruding-mouth, RNA in situ) PMID:19166982
- drd2a (dopamine receptor D2a): (Adult, RNA in situ) PMID:23295741
- drd2b (dopamine receptor D2b): (Adult, RNA in situ) PMID:23295741
- drd2l (dopamine receptor D2 like): (Adult, RNA in situ) PMID:23295741
- gli2a (GLI family zinc finger 2a): (Pharyngula:Prim-15, RNA in situ) PMID:19056374
- gli2b (GLI family zinc finger 2b): (Pharyngula:Prim-15, RNA in situ) PMID:19056374
- kiss1ra (KISS1 receptor a): (Adult, immunohistochemistry) PMID:31471710
- kiss2 (kisspeptin 2): (Adult, immunohistochemistry) PMID:21325050
- lhx3 (LIM homeobox 3): (Pharyngula:Prim-15, RNA in situ) PMID:19056374
- oacyl (O-acyltransferase like): (Larval:Protruding-mouth, RNA in situ) PMID:19166982
- pomca (proopiomelanocortin a): (Hatching:Long-pec, RNA in situ) PMID:21249182; (Hatching:Long-pec, RNA in situ) PMID:19056374; 8 more
- smtla (somatolactin alpha): (Adult, RNA in situ) PMID:15350192; (Adult, immunohistochemistry) PMID:16259984
- smtlb (somatolactin beta): (Adult, RNA in situ) PMID:16259984; (Adult, RNA in situ) PMID:15350192; 1 more
- tnksb (tankyrase, TRF1-interacting ankyrin-related ADP-ribose polymerase b): (Larval:Day 5, RNA in situ) PMID:26169937

Further genes annotated to more specific terms (1):
- pomcb (proopiomelanocortin b)

Structure: pars intermedia
Caudal portion of the adenohypophysis.
Identifier: ZFA:0001197
Parent terms: is a anatomical entity; is a portion of tissue; part of adenohypophysis
Child terms with annotated genes: melanocyte stimulating hormone secreting cell (3)
